Organism: Danio rerio
Source: Gene Ontology annotations
Aspect: biological process
Evidence codes: IEA electronic annotation

Genes annotated directly (2):
- slc25a44a (solute carrier family 25 member 44a): involved in, IEA
- slc6a14 (solute carrier family 6 member 14): involved in, IEA

Further genes annotated to more specific terms (5):
- slc3a2a (solute carrier family 3 member 2a)
- slc6a15 (solute carrier family 6 member 15)
- si:dkey-202g17.3 (si:dkey-202g17.3)
- slc6a17 (solute carrier family 6 member 17)
- slc38a9 (solute carrier family 38 member 9)

GO term: branched-chain amino acid transport
The directed movement of branched-chain amino acids into, out of or within a cell, or between cells, by means of some agent such as a transporter or pore. Branched-chain amino acids are amino acids with a branched carbon skeleton without rings.
Identifier: GO:0015803
Synonyms: branched-chain aliphatic amino acid transport; branched-chain amino-acid anion transport
Parent terms: is a carboxylic acid transport; is a nitrogen compound transport
Child terms with annotated genes: L-leucine transport (5)
